Organism: Homo sapiens
Source: miEAA, miRPathDB GO Biological process mature

microRNAs (2):
hsa-miR-146a-5p, hsa-miR-146b-5p

microRNA set: regulation of interleukin-12 biosynthetic process
